bub3
Homo sapiens, Harmonizome dataset GeneRIF Biological Term Annotations

BUB3 mitotic checkpoint protein. This gene encodes a protein involved in spindle checkpoint function. The encoded protein contains four WD repeat domains and has sequence similarity with the yeast BUB3 protein. Alternate transcriptional splice variants, encoding different isoforms, have been characterized. [provided by RefSeq, Jul 2008] (NCBI Entrez Gene Database, 9184)

Set type: biological term
Association: gene-biological term associations from literature-supported statements describing functions of genes
Measurement: association by literature curation

Genes (7):
BUB1, BUB3, CDC20, IKZF1, MAD2L1, SIRT1, TP73
